# PMC10243915-uxad037 Suppl Supplementary Table S1B-Table s3b.pdf-473-IRAK4 IRAK4

Organism: Homo sapiens
Source: Enrichr library Rummagene kinases
Set type: gene sets mined from supplementary tables of open-access papers
Resource: https://rummagene.com/

Genes (25):
PSMD13, GRP, IL20RB, DDX3Y, COX4I2, WDR48, REC114, SVOPL, TMEM74B, MAL, NR4A3, ZBED4, OSER1, GDPGP1, CSN1S1, RASGEF1C, HOXB8, BFSP1, SLITRK3, GNAL, CAPG, CCDC148, PZP, TRA2A, NOS3

Study: PMC10243915
